# resistance to chemicals: normal (Calcofluor White)

Organism: Candida albicans SC5314
Source: Candida Genome Database phenotype annotations

Genes whose perturbation gives this phenotype (19):
- BMT1 (Bmt1p): null, homozygous diploid, classical genetics PMID:18234669
- BMT3 (Bmt3p): null, homozygous diploid, classical genetics PMID:18234669
- BMT4 (Bmt4p): null, homozygous diploid, classical genetics PMID:18234669
- BMT5 (Bmt5p): null, homozygous diploid, classical genetics PMID:18234669
- BMT6 (Bmt6p): null, homozygous diploid, classical genetics PMID:18234669
- BMT7 (Bmt7p): null, homozygous diploid, classical genetics PMID:18234669
- BMT8 (Bmt8p): null, homozygous diploid, classical genetics PMID:18234669
- BMT9 (Bmt9p): null, homozygous diploid, classical genetics PMID:18234669
- CHS3 (chitin synthase): null, heterozygous diploid, classical genetics PMID:7479842
- NOT5 (CCR4-NOT core subunit): null, homozygous diploid, classical genetics PMID:12787355
- PDE2 (3',5'-cyclic-nucleotide phosphodiesterase): null, heterozygous diploid, classical genetics PMID:15789349
- PMT1 (dolichyl-phosphate-mannose-protein mannosyltransferase): null, heterozygous diploid, classical genetics PMID:9694829
- PMT6 (dolichyl-phosphate-mannose-protein mannosyltransferase): null, homozygous diploid, classical genetics PMID:10809683
- RHD1 (Rhd1p): null, homozygous diploid, classical genetics PMID:18234669
- RIM101 (alkaline-responsive transcriptional regulator): null, homozygous diploid, classical genetics PMID:17005841
- SET1 (histone methyltransferase): null, homozygous diploid, classical genetics PMID:16629671
- SUN41 (putative glucosidase): null, homozygous diploid, classical genetics PMID:17905924
- UTR2 (Utr2p): null, homozygous diploid, classical genetics PMID:15042589
- VRG4 (GDP-mannose transporter): repressible, heterozygous diploid, classical genetics PMID:11741841

Parent terms: is a resistance to chemicals: normal
